Organism: Homo sapiens
Source: Harmonizome dataset PFOCR Pathway Figure Associations 2024
Set type: pathway
Association: protein-pathway associations extracted from figures in published literature
Measurement: association by literature curation

Genes (7):
- EBP (EBP cholestenol delta-isomerase)
- HAMP (hepcidin antimicrobial peptide)
- HJV (hemojuvelin BMP co-receptor)
- STAT3 (signal transducer and activator of transcription 3)
- TMPRSS6 (transmembrane serine protease 6)
- USF1 (upstream transcription factor 1)
- USF2 (upstream transcription factor 2, c-fos interacting)

Gene set: PMC2738707__F1
Regulatory pathways in hepcidin expression (Pathway Figure Optical Character Recognition, )
Study: PMC2738707
Link: https://pfocr.wikipathways.org/figures/PMC2738707__F1.html
